Organism: Drosophila melanogaster
Source: Alliance of Genome Resources disease annotations
Evidence codes: IEA electronic annotation

Associated genes (1):
- Bcs1 (Bcs1 chaperone): implicated via orthology, IEA based on BCS1 (Sce), BCS1L (Hsa), Bcs1l (Mmu)

Disease: GRACILE syndrome
A mitochondrial disorder characterized by fetal growth restriction, aminoaciduria, cholestasis, iron overload, lactocidosis, and early death that has material basis in homozygous or compound heterozygous mutation in the BCS1L gene on chromosome 2q35.
Identifier: DOID:0111455
Synonyms: Fellman disease; Fellman syndrome; Finnish lactic acidosis with hepatic hemosiderosis; Finnish Lethal Neonatal Metabolic Syndrome; FLNMS; growth delay-aminoaciduria-cholestasis-iron overload-lactic acidosis-early death syndrome
Parent terms: is a autosomal recessive disease; is a hemosiderosis; is a cholestasis; is a syndrome; is a lactic acidosis; is a mitochondrial metabolism disease; is a Renal Aminoacidurias; is a Fetal Growth Retardation
